Gene set: KEGG_MEDICUS_REFERENCE_ADAPTIVE_RESPONSE_OF_THE_ISR_DURING_MITOCHONDRIAL_STRESS
Species: Homo sapiens
Database: MSigDB 2026.2.Hs, KEGG MEDICUS pathways
Description: Pathway Definition from KEGG: EIF2AK1,EIF2AK2,EIF2AK4 -> EIF2S1 -> ATF4,ATF5 => LONP1,HSPA9,HSPD1. Adaptive response of the ISR during mitochondrial stress. Pathway ID: N02053. Pathway type: Reference. Pathway class: nt06552 Integrated stress response (ISR) signaling pathway.
Exact source: N02053

Members (9):
EIF2AK4, LONP1, ATF4, HSPA9, EIF2AK2, HSPD1, EIF2S1, EIF2AK1, ATF5
